Organism: Rattus norvegicus
Source: Gene Ontology annotations
Aspect: molecular function
Evidence codes: IBA biological aspect of ancestor; IDA direct assay; IEA electronic annotation; ISO sequence orthology; ISS sequence or structural similarity; TAS traceable author statement

Genes annotated directly (11):
- Cd44 (CD44 molecule): enables, IEA; IBA; ISO
- Impg2 (interphotoreceptor matrix proteoglycan 2): enables, IBA; ISO
- Layn (layilin): enables, ISO
- Cemip (cell migration inducing hyaluronidase 1): enables, ISS; IEA; ISO
- Hmmr (hyaluronan-mediated motility receptor): enables, TAS PMID:11596057; IEA
- C20h6orf15 (similar to human chromosome 6 open reading frame 15): enables, ISO
- Stab2 (stabilin 2): enables, IDA PMID:12181351; IEA
- C1qbp (complement C1q binding protein): enables, ISS; IEA; ISO
- Hyal2 (hyaluronidase 2): enables, ISS; ISO
- Impg1 (interphotoreceptor matrix proteoglycan 1): enables, ISS
- Hapln1 (hyaluronan and proteoglycan link protein 1): enables, TAS PMID:3459153; IEA

Genes annotated directly: enables, IEA; ISO (4):
- Itih1 (inter-alpha trypsin inhibitor, heavy chain 1)
- Itih2 (inter-alpha-trypsin inhibitor heavy chain 2)
- Lyve1 (lymphatic vessel endothelial hyaluronan receptor 1)
- Tnfaip6 (TNF alpha induced protein 6)

Genes annotated directly: enables, IEA (9):
- Susd5 (sushi domain containing 5)
- Hapln2 (hyaluronan and proteoglycan link protein 2)
- Acan (aggrecan)
- Ncan (neurocan)
- Vcan (versican)
- Hapln4 (hyaluronan and proteoglycan link protein 4)
- Stab1 (stabilin 1)
- Hapln3 (hyaluronan and proteoglycan link protein 3)
- Bcan (brevican)

Shown not to apply (2):
- Chodl (chondrolectin): enables, ISO
- Itih4 (inter-alpha-trypsin inhibitor heavy chain 4): enables, ISO

GO term: hyaluronic acid binding
Binding to hyaluronic acid, a polymer composed of repeating dimeric units of glucuronic acid and N-acetyl glucosamine.
Identifier: GO:0005540
Synonyms: hyaluronan binding
Parent terms: is a carboxylic acid binding
